Organism: Gallus gallus
Source: Gene Ontology annotations
Aspect: biological process
Evidence codes: IEA electronic annotation

Genes annotated directly (2):
- FOLR1 (folate receptor 1): involved in, IEA
- FOLR3 (folate receptor gamma): involved in, IEA

GO term: cellular response to folic acid
Any process that results in a change in state or activity of a cell (in terms of movement, secretion, enzyme production, gene expression, etc.) as a result of a folic acid stimulus.
Identifier: GO:0071231
Synonyms: response to folate; response to vitamin B9
Parent terms: is a response to folic acid; is a cellular response to vitamin; is a cellular response to nitrogen compound; is a cellular response to oxygen-containing compound
